# ATPase activity, coupled (GO:0042623)

Organism: Drosophila melanogaster
Source: FlyEnrichr library GO Molecular Function 2018
Set type: genes annotated to a Gene Ontology molecular function

Genes (106):
Acf, Blm, brm, Brr2, btv, Caf1-55, CCT3, Cdlc2, CG10793, CG10822, CG10834, CG10839, CG11403, CG14763, CG16837, CG17237, CG31275, CG3339, CG34435, CG8407, Chd3, Chrac-14, Chrac-16, ck, ClpX,
ctp, Ddx1, Dhc1, Dhc16F, Dhc36C, Dhc62B, Dhc64C, Dhc93AB, Dhc98D, didum, Dlc90F, Dnah3, dom, E(bx), Fign, Hsc70-1, Hsc70-2, Hsc70-3, Hsc70-4, Hsc70-5, Hsp68, Hsp70Aa, Hsp70Ab, Hsp70Ba, Hsp70Bb,
Hsp70Bbb, Hsp70Bc, Ino80, Iswi, jar, kat-60L1, Kat60, kat80, kis, kl-2, kl-3, kl-5, lds, Lis-1, Lon, Marcal1, MEP-1, Mhc, Mhcl, Mi-2, mle, Msh6, Myo10A, Myo28B1, Myo31DF,
Myo61F, Myo81F, ninaC, Nurf-38, obe, rec, RecQ4, robl, robl22E, robl37BC, robl62A, Rpt1, Rpt2, Rpt3, Rpt3R, Rpt4, Rpt4R, Rpt5, Rpt6, Rpt6R, Sec63, spas, spel1, spn-A, spn-D,
spn-E, Tfb1, Tfb4, up, Vps4, zip
